# Germinal Center B cell:Lymphoid Tissue

Organism: Homo sapiens
Source: Enrichr library CellMarker Augmented 2021
Set type: marker genes of a cell type
Resource: http://biocc.hrbmu.edu.cn/CellMarker/

Genes (100):
AIF1, ALOX5, ARHGAP25, ARHGAP30, ARHGDIB, BIN2, BTK, CD180, CD1C, CD244, CD300A, CD300LF, CD37, CD48, CD52, CD53, CD79A, CD79B, CD86, CEACAM21, CFP, CLEC12A, CSF2RB, CTSS, CYBB,
CYTH4, CYTIP, DAPP1, DOCK8, EVI2B, FCER1A, FCER2, FERMT3, FGD2, FGR, GAPT, GCSAM, GMFG, GPSM3, HCK, HCLS1, HLA-DOB, HLA-DRA, IGHD, IGHM, IKZF1, IL2RG, INPP5D, IRF8, JAML,
LAPTM5, LGALS9, LILRA1, LILRB2, LMO2, LTB, LY75, LY86, LYN, MNDA, MPEG1, MS4A1, NAPSB, NCF1, NCF1B, NCF1C, NCF2, NCF4, NCKAP1L, P2RX1, P2RY10, PIK3CG, PIK3R6, PLEK, PTAFR,
PTPRC, RASAL3, RCSD1, RGS18, RIPK3, RNASE6, S1PR4, SASH3, SELL, SLAMF1, SNX20, SPI1, STAP1, SYK, TAGAP, TCL1A, THEMIS2, TIPE2, TLR1, TLR8, TRAF3IP3, TREML2, VNN2, WAS, WDFY4
